Organism: Caenorhabditis elegans
Source: WormEnrichr library GO Biological Process AutoRIF Predicted zscore
Set type: genes predicted for the term from their co-expression with genes already linked to it

Genes (200):
aat-3, afd-1, agr-1, ajm-1, alg-1, apl-1, arrd-25, arrd-4, asd-2, atf-2, atf-6, attf-4, B0198.3, bam-2, baz-2, bed-2, C02B10.3, C05A9.2, C05E11.3, C06B8.7, C08F1.11, C16H3.3, C17G1.5, C17H11.6, C44H9.7,
cam-1, cbp-1, cdh-3, cdh-9, ced-11, ceh-20, ceh-27, ceh-34, ceh-6, cest-17, cfz-2, chd-3, chd-7, chts-1, cnt-2, coh-1, cpg-24, crb-1, cst-1, cutl-28, cwn-1, cwn-2, daf-19, ddr-1, ddr-2,
dep-1, dex-1, dgn-1, din-1, dip-2, dlg-1, dpy-21, dpy-22, dpy-27, dsh-1, dyf-7, dys-1, ebax-1, efn-2, egl-30, egl-46, eri-12, eya-1, F07A5.4, F10G8.8, F11D5.1, F14B4.1, F20C5.6, F25F8.1, F33E2.5,
F33G12.6, F38B6.6, F46H5.4, F47G4.4, F52G3.1, F53B3.5, F57A8.1, F57G12.1, faxc-1, flcn-1, fln-2, fmi-1, frm-2, ftt-2, gei-4, gogo-1, grdn-1, hbl-1, hlb-1, hpk-1, hst-3.2, ifa-3, igcm-1, igcm-3, igcm-4,
ina-1, inso-1, jac-1, jmjd-3.1, K01A2.3, K09F5.6, kal-1, ldb-1, let-19, let-526, lgl-1, lin-17, lin-59, lrch-1, lron-11, M03D4.4, mab-20, madd-2, magi-1, mec-8, mig-10, mig-15, mig-38, miz-1, mps-2,
myrf-2, nab-1, ncam-1, ncx-3, nhr-25, nlr-1, nsy-1, nsy-4, osg-1, pat-9, pha-4, plx-2, pmk-3, pros-1, ptp-1, ptp-3, ptrn-1, pxd-1, R03H10.2, rabr-1, rig-1, rsf-1, sax-3, scd-1, scpl-3,
sdn-1, set-19, shn-1, skr-21, sma-9, smp-1, somi-1, spc-1, sto-1, sup-12, sup-37, syd-2, syd-9, syg-1, syg-2, T09B4.5, T19C4.1, T26C12.3, tag-278, tbx-2, ten-1, tlp-1, toca-1, tol-1, tsp-17,
ttx-1, ttyh-1, twf-2, unc-115, unc-3, unc-44, unc-5, unc-6, unc-70, unc-73, unc-83, unc-84, vab-3, W01C8.5, W03G11.4, W04A8.4, W06H8.6, Y64G10A.7, Y67D8C.9, zag-1, zfp-1, zig-10, ZK287.1, ZK512.1, ztf-6

Gene set: neuroblast migration (GO:0097402)
